Relations of Homo sapiens KTN1 in MSigDB transcription factor motif sets, through Pathway Commons

KTN1 has its expression controlled by ALX1; AR; ARNT; ATF1; ATF2; ATF3; ATF4; ATF6; ATP12A; BACH1; BACH2; BPTF; CBFA2T2; CBFA2T3; CDC5L; CDX2; CEBPA; CEBPB; CEBPD; CEBPG; CREB1; CRX; CUX1; DBP; DDIT3.
KTN1 has its expression controlled by E2F1; E4F1; EBF2; EGR1; EGR2; EGR3; EGR4; ELF2; ELK1; EN1; ESR1; ESRRA; ETS1; ETS2; ETV4; ETV7; FOXA1; FOXA2; FOXD3; FOXF2; FOXI1; FOXJ1; FOXJ2; FOXL1; FOXM1.
KTN1 has its expression controlled by FOXN1; FOXO1; FOXO3; FOXO4; FOXQ1; GABPA; GABPB2; GATA1; GATA2; GATA3; GATA4; GATA6; GCM1; GFI1; GTF2A1; GTF2A2; GTF3A; HAND1; HIF1A; HMGA1; HNF1A; HNF4A; HOXA4; HOXA9; HSF1.
KTN1 has its expression controlled by HSF2; IL10; IRF1; IRF2; IRF7; IRF8; ITGAL; JUN; KAT2B; KLF12; LEF1; LHX3; LMO2; MAF; MAFG; MAX; MAZ; MECOM; MEF2A; MEIS1; MIF; MSX1; MYB; MYC; MYCN.
KTN1 has its expression controlled by MYOD1; MYOG; NF1; NFE2L1; NFIL3; NHLH1; NKX2-1; NR1H4; NR2F2; NR3C1; NR6A1; NRF1; ONECUT1; OR5I1; PAX2; PAX3; PAX4; PAX5; PAX8; PBX1; PCBP1; PDX1; PGR; PITX2; POU1F1.
KTN1 has its expression controlled by POU2F1; POU3F1; POU3F2; POU6F1; PPARA; PRRX2; PTF1A; REPIN1; REST; RFX1; RORA; RUNX1; RUNX2; RXRA; RXRB; SF1; SMAD1; SMAD4; SOX5; SOX9; SP1; SP3; SPI1; SREBF1; SRF.
KTN1 has its expression controlled by SRY; STAT1; STAT2; STAT3; STAT4; STAT5A; STAT5B; STAT6; TAL1; TBP; TCF12; TCF3; TCF4; TEAD1; TEF; TFAP4; TFCP2; TFDP1; TGIF1; TP53; TRAF4; UBP1; VDR; VSX1; XBP1.
KTN1 has its expression controlled by YY1; ZBTB14; ZBTB18; ZEB1; ZIC1; ZIC2; ZIC3; ZNF384.